Gene set: TBP-class protein binding (GO:0017025)
Species: Caenorhabditis elegans
Database: WormEnrichr library GO Molecular Function 2018
Set type: genes annotated to a Gene Ontology molecular function

Genes (13):
B0336.13, C10G11.8, dro-1, F56F11.4, gtf-2A2, rpt-1, rpt-2, rpt-3, rpt-4, rpt-5, rpt-6, taf-1, taf-12
